Organism: Gallus gallus
Source: Gene Ontology annotations
Aspect: biological process
Evidence codes: IEA electronic annotation

Genes annotated directly (1):
- FFAR4 (free fatty acid receptor 4): involved in, IEA

GO term: ghrelin secretion
The regulated release of ghrelin from a cell. Ghrelin is a 28 amino acid hunger-stimulating peptide hormone.
Identifier: GO:0036321
Parent terms: is a peptide hormone secretion
